# EPHB4 (EPH receptor B4)

Organism: Homo sapiens
Source: KEA3, Cheng.PPI library
Content: binding partners compiled by Cheng and colleagues

Interacting proteins (5):
- ELAVL1 (ELAV like RNA binding protein 1)
- EPHB6 (EPH receptor B6)
- SDC3 (syndecan 3)
- EFNB2 (ephrin B2)
- GRIN1 (glutamate ionotropic receptor NMDA type subunit 1)
